exonuclease activity
Candidozyma auris, Gene Ontology annotations

Catalysis of the hydrolysis of ester linkages within nucleic acids by removing nucleotide residues from the 3' or 5' end.

Identifier: GO:0004527
Parent terms: is a nuclease activity; is a hydrolase activity, acting on ester bonds
Child terms with annotated genes: phosphodiesterase I activity (1); DNA exonuclease activity (3); RNA exonuclease activity (7); 3'-5' exonuclease activity (5); 5'-3' exonuclease activity (5)
Aspect: molecular function
Evidence codes: IEA electronic annotation

Genes annotated directly: enables, IEA (16):
B9J08_002284, CJI97_002714, CJI97_002116, CJI97_003357, B9J08_003923, CJI97_004816, CJI97_001826, B9J08_002661, B9J08_002033, CJI97_005494, CJI97_001827, B9J08_004636, B9J08_002283, CJI97_004098, CJI97_002224, CJI97_000726

Further genes annotated to more specific terms (12):
B9J08_001355, B9J08_003795, B9J08_002051, B9J08_002888, B9J08_002569, B9J08_003915, CJI97_003948, B9J08_003876, B9J08_000933, B9J08_005411, CJI97_002113, B9J08_002299
